GO term: D-xylose metabolic process
Species: Saccharomyces cerevisiae S288C
Database: Gene Ontology annotations
Description: The chemical reactions and pathways involving D-xylose, a naturally occurring plant polysaccharide.
Identifier: GO:0042732
Synonyms: D-xylose metabolism
Parent terms: is a pentose metabolic process
Child terms with annotated genes: D-xylose catabolic process (4)
Aspect: biological process
Evidence codes: IEA electronic annotation; RCA reviewed computational analysis

Genes annotated directly (3):
- GRE3 (trifunctional aldehyde reductase/xylose reductase/glucose 1-dehydrogenase (NADP(+))): involved in, RCA
- XKS1 (xylulokinase): involved in, IEA
- XYL2 (D-xylulose reductase XYL2): involved in, RCA

Further genes annotated to more specific terms (3):
GCY1 YJR096W YPR1
